# FANCC

Organism: Homo sapiens
Source: miEAA, miRTarBase mature

microRNAs (40):
- hsa-miR-122-5p
- hsa-miR-1267
- hsa-miR-143-5p
- hsa-miR-15b-5p
- hsa-miR-211-3p
- hsa-miR-26b-5p
- hsa-miR-302c-5p
- hsa-miR-3135b
- hsa-miR-3613-3p
- hsa-miR-3652
- hsa-miR-367-5p
- hsa-miR-4270
- hsa-miR-4423-5p
- hsa-miR-4430
- hsa-miR-4441
- hsa-miR-5007-5p
- hsa-miR-504-3p
- hsa-miR-5192
- hsa-miR-548ae-3p
- hsa-miR-548ah-3p
- hsa-miR-548aj-3p
- hsa-miR-548am-3p
- hsa-miR-548aq-3p
- hsa-miR-548j-3p
- hsa-miR-548x-3p
- hsa-miR-5698
- hsa-miR-587
- hsa-miR-6499-3p
- hsa-miR-6501-5p
- hsa-miR-6731-5p
- hsa-miR-6733-3p
- hsa-miR-6754-5p
- hsa-miR-6760-5p
- hsa-miR-6812-3p
- hsa-miR-6843-3p
- hsa-miR-6848-3p
- hsa-miR-744-3p
- hsa-miR-7844-5p
- hsa-miR-8085
- hsa-miR-873-5p
